Organism: Homo sapiens
Source: Probes & Drugs

Targets (6):
- APH1A (aph-1A gamma-secretase subunit): biochemical pActivity 7.96
- APH1B (aph-1B gamma-secretase subunit): biochemical pActivity 7.96
- NCSTN (nicastrin): biochemical pActivity 7.96
- PSEN1 (presenilin 1): biochemical pActivity 7.96
- PSEN2 (presenilin 2): biochemical pActivity 7.96
- PSENEN (presenilin enhancer, gamma-secretase subunit): biochemical pActivity 7.96

Compound: E-2212
